# BHLHB9

Organism: Homo sapiens
Source: miEAA, NPInter mature

microRNAs (13):
hsa-miR-125a-3p, hsa-miR-214-3p, hsa-miR-2278, hsa-miR-27a-3p, hsa-miR-27b-3p, hsa-miR-371a-3p, hsa-miR-374a-3p, hsa-miR-374b-3p, hsa-miR-513a-3p, hsa-miR-552-3p, hsa-miR-568, hsa-miR-579-3p, hsa-miR-664a-3p
